Organism: Homo sapiens
Source: miEAA, GO Annotations indirect mature

microRNAs (209):
hsa-miR-4271, hsa-miR-99b-3p, hsa-miR-6130, hsa-miR-6766-3p, hsa-miR-3180-3p, hsa-miR-6721-5p, hsa-miR-7853-5p, hsa-miR-6783-5p, hsa-miR-1908-5p, hsa-miR-296-5p, hsa-miR-4749-5p, hsa-miR-573, hsa-miR-6735-5p, hsa-miR-3675-5p, hsa-miR-664b-3p, hsa-miR-219a-5p, hsa-miR-3126-5p, hsa-miR-613, hsa-miR-508-3p, hsa-miR-125a-5p, hsa-miR-6879-5p, hsa-let-7c-5p, hsa-miR-340-5p, hsa-miR-324-3p, hsa-miR-4731-5p,
hsa-miR-6504-3p, hsa-miR-3674, hsa-miR-302a-3p, hsa-miR-6743-5p, hsa-miR-1224-5p, hsa-miR-663a, hsa-miR-6883-5p, hsa-miR-615-3p, hsa-miR-1207-5p, hsa-miR-3618, hsa-miR-99a-3p, hsa-miR-4795-5p, hsa-miR-98-5p, hsa-let-7a-5p, hsa-miR-28-5p, hsa-miR-6885-5p, hsa-miR-6838-5p, hsa-miR-1277-3p, hsa-miR-3646, hsa-miR-6825-5p, hsa-miR-6078, hsa-miR-4782-3p, hsa-miR-1252-3p, hsa-miR-4704-5p, hsa-miR-15b-5p,
hsa-miR-4445-5p, hsa-miR-21-5p, hsa-miR-497-5p, hsa-miR-3180, hsa-miR-211-3p, hsa-miR-149-5p, hsa-miR-3611, hsa-miR-6809-5p, hsa-miR-4763-3p, hsa-miR-196a-5p, hsa-miR-6773-5p, hsa-miR-520e-3p, hsa-miR-4494, hsa-miR-6077, hsa-miR-10a-5p, hsa-miR-424-5p, hsa-miR-4739, hsa-miR-302d-3p, hsa-miR-1-3p, hsa-miR-4713-5p, hsa-miR-302b-3p, hsa-miR-101-3p, hsa-miR-16-5p, hsa-miR-373-3p, hsa-miR-6780b-5p,
hsa-miR-103a-3p, hsa-miR-4668-3p, hsa-miR-4668-5p, hsa-miR-3681-5p, hsa-miR-607, hsa-miR-218-5p, hsa-miR-34a-5p, hsa-miR-335-3p, hsa-miR-193b-5p, hsa-miR-195-5p, hsa-miR-4689, hsa-miR-541-5p, hsa-miR-6513-3p, hsa-miR-885-5p, hsa-miR-99a-5p, hsa-miR-328-5p, hsa-let-7d-5p, hsa-miR-6875-5p, hsa-miR-3148, hsa-miR-520b-3p, hsa-miR-324-5p, hsa-miR-6816-5p, hsa-miR-3663-3p, hsa-miR-3928-3p, hsa-miR-196b-5p,
hsa-miR-5089-5p, hsa-miR-3616-5p, hsa-miR-190a-3p, hsa-miR-124-3p, hsa-miR-6855-5p, hsa-miR-4330, hsa-miR-4632-5p, hsa-miR-6506-5p, hsa-miR-3915, hsa-miR-4725-3p, hsa-miR-6785-5p, hsa-miR-1277-5p, hsa-miR-33a-3p, hsa-miR-924, hsa-miR-26b-5p, hsa-miR-6834-5p, hsa-miR-4436b-3p, hsa-miR-4528, hsa-miR-4458, hsa-miR-3671, hsa-miR-627-5p, hsa-miR-520a-3p, hsa-miR-376a-2-5p, hsa-miR-372-3p, hsa-miR-186-5p,
hsa-miR-142-3p, hsa-miR-3149, hsa-miR-4706, hsa-miR-3616-3p, hsa-miR-548c-3p, hsa-miR-4510, hsa-let-7g-5p, hsa-miR-6889-5p, hsa-miR-3920, hsa-miR-583, hsa-let-7f-5p, hsa-miR-423-3p, hsa-miR-760, hsa-miR-595, hsa-miR-512-3p, hsa-miR-7843-5p, hsa-miR-558, hsa-miR-29a-5p, hsa-miR-5584-5p, hsa-miR-206, hsa-miR-151a-3p, hsa-miR-5004-3p, hsa-miR-4696, hsa-miR-302c-3p, hsa-miR-6127,
hsa-miR-649, hsa-miR-134-5p, hsa-miR-6849-5p, hsa-let-7e-5p, hsa-miR-6133, hsa-miR-2116-3p, hsa-miR-149-3p, hsa-let-7i-5p, hsa-miR-579-3p, hsa-miR-3684, hsa-miR-532-3p, hsa-miR-6787-5p, hsa-miR-571, hsa-miR-7112-5p, hsa-miR-105-5p, hsa-miR-4283, hsa-miR-520c-3p, hsa-miR-222-3p, hsa-miR-6724-5p, hsa-miR-4699-3p, hsa-miR-548e-5p, hsa-miR-7151-3p, hsa-miR-651-3p, hsa-miR-6858-5p, hsa-miR-520g-3p,
hsa-let-7b-5p, hsa-miR-3170, hsa-miR-451b, hsa-miR-296-3p, hsa-miR-520d-3p, hsa-miR-4756-5p, hsa-miR-4708-3p, hsa-miR-181a-5p, hsa-miR-146a-5p, hsa-miR-4728-5p, hsa-miR-31-3p, hsa-miR-6890-5p, hsa-miR-6777-5p, hsa-miR-582-5p, hsa-miR-1321, hsa-miR-186-3p, hsa-miR-23b-3p, hsa-miR-545-3p, hsa-miR-4438, hsa-miR-520h, hsa-miR-6129, hsa-miR-5589-5p, hsa-miR-302e, hsa-miR-4500, hsa-miR-15a-5p,
hsa-miR-568, hsa-miR-181d-3p, hsa-miR-150-5p, hsa-miR-5571-5p, hsa-miR-619-5p, hsa-miR-3141, hsa-miR-549a-3p, hsa-miR-5011-5p, hsa-miR-3196

microRNA set: positive regulation of RIG-I signaling pathway (GO:1900246)
